# cellular response to leucine (GO:0071233)

Organism: Danio rerio
Source: FishEnrichr library GO Biological Process GeneRIF Predicted zscore
Set type: genes predicted for the term from their co-expression with genes already linked to it

Genes (65):
- kidins220b (kinase D interacting substrate 220b)
- npas4l (neuronal PAS domain protein 4 like)
- plekha7a (pleckstrin homology domain containing A7a)
- tnnt2a (troponin T type 2a (cardiac))
- clstn1 (calsyntenin 1)
- gabrb2a (gamma-aminobutyric acid type A receptor subunit beta2a)
- actc2 (actin, alpha, cardiac muscle 2)
- tpm4a (tropomyosin 4a)
- tbx5a (T-box transcription factor 5a)
- actn2b (actinin, alpha 2b)
- lurap1 (leucine rich adaptor protein 1)
- atp6v1h (ATPase H+ transporting V1 subunit H)
- mical2a (microtubule associated monooxygenase, calponin and LIM domain containing 2a)
- popdc1 (popeye domain cAMP effector 1)
- pgk1 (phosphoglycerate kinase 1)
- hspb11 (heat shock protein, alpha-crystallin-related, b11)
- snap25a (synaptosome associated protein 25a)
- kcnh6a (potassium voltage-gated channel subfamily H member 6a)
- slc4a1b (solute carrier family 4 member 1b (Diego blood group))
- zbtb4 (zinc finger and BTB domain containing 4)
- lmo4b (LIM domain only 4b)
- neurod1 (neuronal differentiation 1)
- ldb3a (LIM domain binding 3a)
- npas4a (neuronal PAS domain protein 4a)
- atp6v1b2b (ATPase H+ transporting V1 subunit B2b)
- nppa (natriuretic peptide A)
- per1b (period circadian clock 1b)
- mcamb (melanoma cell adhesion molecule b)
- lmo2 (LIM domain only 2 (rhombotin-like 1))
- kif1b (kinesin family member 1B)
- nsfa (N-ethylmaleimide-sensitive factor a)
- fez1 (fasciculation and elongation protein zeta 1 (zygin I))
- pth4 (parathyroid hormone 4)
- cap2 (cyclase associated actin cytoskeleton regulatory protein 2)
- mef2ca (myocyte enhancer factor 2ca)
- trim63a (tripartite motif containing 63a)
- nkx2-5 (NK2 homeobox 5)
- fat1a (FAT atypical cadherin 1a)
- c1qtnf4 (C1q and TNF related 4)
- mustn1b (musculoskeletal, embryonic nuclear protein 1b)
- msrb3 (methionine sulfoxide reductase B3)
- dmxl2 (Dmx like 2)
- atp6v1aa (ATPase H+ transporting V1 subunit Aa)
- foxo3b (forkhead box O3b)
- scn8aa (sodium channel, voltage gated, type VIII, alpha subunit a)
- ldb2a (LIM domain binding 2a)
- atp6v0cb (ATPase H+ transporting V0 subunit cb)
- ndrg4 (NDRG family member 4)
- popdc2 (popeye domain cAMP effector 2)
- bmp10 (bone morphogenetic protein 10)
- jam3b (junctional adhesion molecule 3b)
- hspb7 (heat shock protein family B (small) member 7)
- acd (ACD shelterin complex subunit and telomerase recruitment factor)
- rnf207b (ring finger protein 207b)
- nppb (natriuretic peptide B)
- asic1a (acid sensing ion channel subunit 1a)
- chd5 (chromodomain helicase DNA binding protein 5)
- tlr1 (toll-like receptor 1)
- fgf1a (fibroblast growth factor 1a)
- elavl4 (ELAV like RNA binding protein 4)
- zic2a (zic family member 2 (odd-paired homolog, Drosophila), a)
- olfm1a (olfactomedin 1a)
- zic1 (zic family member 1 (odd-paired homolog, Drosophila))
- appb (amyloid beta precursor protein b)
- appa (amyloid beta precursor protein a)
